TG(20:3(5Z,8Z,11Z)/18:2(9Z,12Z)/20:3(5Z,8Z,11Z))
Homo sapiens, Harmonizome dataset HMDB Metabolites of Enzymes

Link: http://www.hmdb.ca/metabolites/HMDB51139
Set type: metabolite
Association: protein-metabolite associations by manual literature curation
Measurement: association by literature curation

Genes (34):
APOA1, APOA4, APOA5, APOB, APOC3, APOE, CD36, CEL, CES1, CETP, CPT1A, CPT1B, CPT2, DGAT1, DGAT2, LIPA, LIPC, LIPE, LIPF, LIPG, LPL, MGLL, MOGAT1, MOGAT2, MOGAT3,
MTTP, P4HB, PLB1, PNLIP, PNLIPRP1, PNLIPRP2, PNPLA3, PNPLA4, SLC27A1
